# Arp2/3 protein complex

Organism: Sus scrofa
Source: Gene Ontology annotations
Aspect: cellular component
Evidence codes: IBA biological aspect of ancestor; IEA electronic annotation

A stable protein complex that contains two actin-related proteins, Arp2 and Arp3, and five novel proteins (ARPC1-5), and functions in the nucleation of branched actin filaments.

Genes annotated directly (4):
- ACTR2 (actin related protein 2): part of, IBA; IEA
- ACTR3 (actin related protein 3): part of, IBA
- ARPC1B (actin related protein 2/3 complex subunit 1B): part of, IEA
- ARPC3 (actin related protein 2/3 complex subunit 3): part of, IEA

Genes annotated directly: part of, IEA; IBA (4):
ARPC1A, ARPC5, ARPC2, ARPC5L

Identifier: GO:0005885
Parent terms: is a protein-containing complex; part of actin cytoskeleton
